GO term: lung secretory cell differentiation
Species: Mus musculus
Database: Gene Ontology annotations
Description: The process in which a relatively unspecialized cell acquires specialized features of a lung secretory cell. A lung secretory cell is a specialized epithelial cell of the lung that contains large secretory granules in its apical part.
Identifier: GO:0061140
Parent terms: is a lung epithelial cell differentiation
Child terms with annotated genes: lung goblet cell differentiation (4); lung neuroendocrine cell differentiation (1)
Aspect: biological process
Evidence codes: IGI genetic interaction

Genes annotated directly (2):
- Foxp1 (forkhead box P1): acts upstream of or within, IGI with Foxp4 PMID:22675208
- Foxp4 (forkhead box P4): acts upstream of or within, IGI with Foxp1 PMID:22675208

Further genes annotated to more specific terms (5):
- Hoxa5 (homeobox A5)
- Cmtm6 (CKLF-like MARVEL transmembrane domain containing 6)
- Agr2 (anterior gradient 2)
- Ascl1 (achaete-scute family bHLH transcription factor 1)
- Spdef (SAM pointed domain containing ets transcription factor)
